Organism: Rattus norvegicus
Source: Alliance of Genome Resources disease annotations
Evidence codes: IEA electronic annotation

Associated genes (8):
- Cav1 (caveolin 1): implicated via orthology, IEA based on CAV1 (Hsa)
- Il2 (interleukin 2): implicated via orthology, IEA based on IL2 (Hsa)
- Jak2 (Janus kinase 2): marker via orthology, IEA based on JAK2 (Hsa)
- Kdr (kinase insert domain receptor): marker via orthology, IEA based on KDR (Hsa)
- Pgf (placental growth factor): marker via orthology, IEA based on PGF (Hsa)
- Stat4 (signal transducer and activator of transcription 4): implicated via orthology, IEA based on STAT4 (Hsa)
- Tap2 (transporter 2, ATP binding cassette subfamily B member): implicated via orthology, IEA based on TAP2 (Hsa)
- Top2a (DNA topoisomerase II alpha): implicated via orthology, IEA based on TOP2A (Hsa)

Further genes annotated to more specific terms (2):
- Fbn1 (fibrillin 1)
- Cenpc (centromere protein C)

Disease: limited scleroderma
The least progressive form of SYSTEMIC SCLERODERMA with skin thickening restricted to the face, neck and areas distal to the elbows and/or knees, sparing the trunk. The CREST SYNDROME is a form of limited scleroderma.
Identifier: DOID:1577
Synonyms: limited cutaneous systemic sclerosis; limited systemic scleroderma; limited systemic sclerodermas; limited systemic sclerosis
Parent terms: is a systemic scleroderma
Child terms with annotated genes: CREST syndrome (2)
